Organism: Danio rerio
Source: Gene Ontology annotations
Aspect: biological process
Evidence codes: IGI genetic interaction; IMP mutant phenotype

Genes annotated directly (9):
- cdh5 (cadherin 5): acts upstream of or within, IMP PMID:28429770
- eef2k (eukaryotic elongation factor 2 kinase): acts upstream of or within, IGI with ZFIN:ZDB-MRPHLNO-141121-2, ZFIN:ZDB-MRPHLNO-170824-6 PMID:28429770
- foxc1a (forkhead box C1a): acts upstream of or within, IGI with ZFIN:ZDB-MRPHLNO-061111-2, ZFIN:ZDB-MRPHLNO-061111-3 PMID:25250569; IGI with ZFIN:ZDB-MRPHLNO-061111-2, ZFIN:ZDB-MRPHLNO-061111-3, ZFIN:ZDB-MRPHLNO-140310-12 PMID:25250569
- foxc1b (forkhead box C1b): acts upstream of or within, IGI with ZFIN:ZDB-MRPHLNO-061111-2, ZFIN:ZDB-MRPHLNO-061111-3 PMID:25250569; IGI with ZFIN:ZDB-MRPHLNO-061111-2, ZFIN:ZDB-MRPHLNO-061111-3, ZFIN:ZDB-MRPHLNO-100806-7 PMID:25250569
- pdgfra (platelet-derived growth factor receptor, alpha polypeptide): acts upstream of or within, IGI with ZFIN:ZDB-MRPHLNO-061111-2, ZFIN:ZDB-MRPHLNO-061111-3, ZFIN:ZDB-MRPHLNO-140310-12 PMID:25250569
- pdgfrb (platelet-derived growth factor receptor, beta polypeptide): acts upstream of or within, IGI with ZFIN:ZDB-MRPHLNO-061111-2, ZFIN:ZDB-MRPHLNO-061111-3, ZFIN:ZDB-MRPHLNO-100806-7 PMID:25250569
- pitpnm3 (PITPNM family member 3): acts upstream of or within, IMP PMID:30120215
- sars1 (seryl-tRNA synthetase 1): acts upstream of or within, IMP PMID:30120215
- vegfba (vascular endothelial growth factor Ba): acts upstream of or within, IMP PMID:26483474

GO term: cerebellum vasculature development
The process whose specific outcome is the progression of the vasculature of the cerebellum over time, from its formation to the mature structure.
Identifier: GO:0061300
Parent terms: is a vasculature development
